Organism: Homo sapiens
Source: Harmonizome dataset GO Biological Process Annotations 2023
Set type: biological process
Association: gene-biological process associations from curated gene annotations
Measurement: association by literature curation

Genes (27):
AKAP8L, CHMP1A, CHMP1B, CHMP2A, CHMP2B, CHMP3, CHMP4A, CHMP4C, CHMP5, CHMP6, CHMP7, DCTN1, EMD, GPER1, NEMP1, NSFL1C, PLK1, SPAST, TARDBP, TMEM43, TOR1A, TOR1AIP1, TOR1B, UBXN2A, UBXN2B,
VPS4A, VPS4B

Gene set: nuclear membrane organization
A process that is carried out at the cellular level which results in the assembly, arrangement of constituent parts, or disassembly of the nuclear inner or outer membrane. (Gene Ontology, GO_0071763)
Link: http://amigo.geneontology.org/amigo/term/GO_0071763
